regulation of immune response
Gallus gallus, Gene Ontology annotations

Any process that modulates the frequency, rate or extent of the immune response, the immunological reaction of an organism to an immunogenic stimulus.

Identifier: GO:0050776
Parent terms: is a regulation of immune system process; is a regulation of response to stimulus
Regulates: regulates immune response
Child terms with annotated genes: immune response-regulating signaling pathway (198); regulation of adaptive immune response (70); regulation of type 2 immune response (11); regulation of immune response to tumor cell (12); regulation of inflammatory response to antigenic stimulus (5); regulation of humoral immune response (11); regulation of neutrophil degranulation (2); regulation of memory T cell differentiation (2); regulation of innate immune response (233); regulation of T-helper cell differentiation (15); negative regulation of immune response (66); positive regulation of immune response (360); regulation of antigen receptor-mediated signaling pathway (30); regulation of Fc receptor mediated stimulatory signaling pathway (4); regulation of T cell activation via T cell receptor contact with antigen bound to MHC molecule on antigen presenting cell (1)
Aspect: biological process
Further genes annotated only to more specific terms: 488
Evidence codes: IBA biological aspect of ancestor; IEA electronic annotation; ISS sequence or structural similarity

Genes annotated directly (1):
- SPPL2C (signal peptide peptidase like 2C): involved in, IEA; ISS

Genes annotated directly: involved in, IEA (13):
DENND1B, CD200, NFKBIZ, SPPL2A, ENTPD7, CSK, CD40, CD200L, VSIR, CD8B, SH2D1A, PIANP, LOC770026

Genes annotated directly: involved in, IBA (5):
- CARD10 (caspase recruitment domain family member 10)
- CARD9 (caspase recruitment domain family member 9)
- INPP5D (inositol polyphosphate-5-phosphatase D)
- INPPL1B (inositol polyphosphate phosphatase like 1B)
- PDCD1 (programmed cell death 1)
